Compound: Cresyl diphenyl phosphate
Species: Homo sapiens
Database: DSigDB
Evidence: PubChem bioassay activity

Targets (3):
- AHR (aryl hydrocarbon receptor): AhR Potency (uM) 57.4211 uM
- PPARG (peroxisome proliferator activated receptor gamma)
- ESR1 (estrogen receptor 1): Potency 3.9121 uM
